# Resolution of AP sites via the multiple-nucleotide patch replacement pathway

Organism: Homo sapiens
Source: Harmonizome dataset Reactome Pathways
Set type: pathway
Association: protein-pathway associations from curated pathways
Measurement: association by literature curation

Genes (18):
APEX1 CCNO FEN1 LIG1 MBD4 MPG MUTYH NTHL1 OGG1 PCNA POLB POLD1 POLD2 POLD3 POLD4 SMUG1 TDG UNG

Link: http://www.reactome.org/PathwayBrowser/#/R-HSA-110373
